Organism: Caenorhabditis elegans
Source: TFLink, small- and large-scale evidence

Targets (265):
xbp-1, mib-1, ubxn-2, wdr-46, rpl-18A, ucr-2.1, epg-9, nurf-1, lig-4, pfd-5, cyn-10, seip-1, tftc-1, rpl-37A, ttc-7, syx-5, mcrs-1, gly-5, set-4, atp-2, pph-4.1, thoc-5, col-38, sec-15, sti-1,
pafo-1, tag-65, npp-3, rps-24, tomm-20, pde-12, mtcu-2, sec-61.B, mrpl-18, rsl-24D1, glit-1, dnsn-1, hsp-3, elpc-4, cyc-2.1, rfc-4, ins-39, clu-1, eef-1A.1, spn-4, dagl-2, wdr-5.3, eas-1, ufd-3, mrpl-55,
coa-3, set-21, let-630, cnk-1, cct-1, cee-1, sop-3, rpl-35, sqd-1, rps-12, cept-2, bmy-1, atad-3, atf-6, nhr-47, sas-4, col-71, nasp-2, iff-2, plrg-1, dhhc-4, eel-1, hsp-90, rpl-28, pabp-2,
tag-281, rpl-7A, rpl-12, mans-3, snr-4, mys-1, eif-3.C, nrde-2, ech-5, rpl-3, mre-11, metr-1, ant-1.1, eif-3.B, srh-16, rps-20, rpl-11.2, crt-1, fipr-17, rpl-15, nspc-17, ppm-1.G, cap-2, cfim-1, cox-6B,
ssup-72, slc-25A42, abcf-2, fkb-1, algn-14, icd-2, mog-4, rbg-3, gly-9, dnj-14, dnj-19, tag-124, sec-61.G, tin-9.1, ekl-4, rpb-11, mrt-2, dpy-23, hst-2, srpa-68, sly-1, atp-1, eef-1G, cox-5A, cyn-4,
ari-1.4, ndk-1, pinn-1, pdhk-2, sec-3, cct-7, spcs-3, dnj-9, mrpl-49, larp-1, his-1, eef-1B.1, acin-1, sco-1, col-72, ctf-4, nmad-1, rps-3A, ntl-11, asb-2, rpsa-1, ftt-2, tim-1, hsp-110, ccz-1,
lin-28, spd-5, otub-2, lin-53, trap-3, gpap-1, rpn-3, misc-1, clsp-1, ekl-6, zfp-3, cpt-2, nra-2, fbxb-85, hsp-60, vps-4, wve-1, uggt-1, akap-17A, ttll-4, ced-5, nhr-142, rbm-25, hrpa-1, gst-27,
ints-4, haf-3, gsa-1, simr-1, snrp-40.1, cpn-3, bag-1, zfp-1, set-16, lin-9, hat-1, sip-1, rpl-41.2, cdc-48.1, drr-2, pdi-6, mdt-19, gfm-1, ears-2, egl-30, eif-3.E, cebp-1, npr-23, rpl-5, smc-3,
cbp-1, cyn-1, exos-9, syf-2, ddp-1, apb-1, copz-1, hrpu-2, hcp-6, mrps-28, sup-35, rps-23, mrpl-28, cav-2, serp-1.1, dpm-3, ifet-1, tag-280, aco-2, pcn-1, puf-9, snt-4, npp-6, fust-1, rpn-11,
gmps-1, prp-19, hex-3, ppk-3, top-2, cct-8, spe-39, lin-54, ska-3, cdc-6, unc-85, tasp-1, hsr-9, arv-1, enu-3.1, pdi-3, mig-5, hach-1, fbxb-58, csb-1, malt-1, rict-1, rps-19, metl-1, npp-13,
rps-15, slc-30A9, ppgn-1, wip-1, mppb-1, ska-1, eef-2, ubql-1, ceh-38, pfd-1, cox-5B, emb-1, agt-2, cest-5.1, ehn-3

Transcription factor: egl-13 (HMG box domain-containing protein;Transcription factor egl-13)
